Organism: Mus musculus
Source: Gene Ontology annotations
Aspect: molecular function
Evidence codes: IEA electronic annotation; ISO sequence orthology; ISS sequence or structural similarity

Genes annotated directly (1):
- Qng1 (Q-nucleotide N-glycosylase 1): enables, ISS; IEA; ISO

GO term: queuosine nucleosidase activity
Catalysis of the reaction: queuosine 5'-phosphate + H2O = queuine + D-ribose 5-phosphate.
Identifier: GO:0106432
Synonyms: queuosine nucleoside glycosylase; tRNA queuosine nucleoside glycosylase
Parent terms: is a purine nucleosidase activity
